Organism: Homo sapiens
Source: Human Phenotype Ontology gene annotations

Genes with this phenotype in their diseases (14):
- DCLRE1C (DNA cross-link repair 1C): Omenn syndrome (OMIM:603554, 5/5)
- CARS1 (cysteinyl-tRNA synthetase 1): Trichothiodystrophy (ORPHA:33364, occasional)
- TARS1 (threonyl-tRNA synthetase 1): Trichothiodystrophy (ORPHA:33364, occasional)
- RNF113A (ring finger protein 113A): Trichothiodystrophy (ORPHA:33364, occasional)
- GTF2H5 (general transcription factor IIH subunit 5): Trichothiodystrophy (ORPHA:33364, occasional)
- DBR1 (debranching RNA lariats 1): Trichothiodystrophy (ORPHA:33364, occasional)
- GTF2E2 (general transcription factor IIE subunit 2): Trichothiodystrophy (ORPHA:33364, occasional)
- ERCC2 (ERCC excision repair 2, TFIIH core complex helicase subunit): Trichothiodystrophy (ORPHA:33364, occasional)
- RAG1 (recombination activating 1): Omenn syndrome (OMIM:603554, 5/5)
- SPINK5 (serine peptidase inhibitor Kazal type 5): Netherton syndrome (OMIM:256500, 61/69)
- MPLKIP (M-phase specific PLK1 interacting protein): Trichothiodystrophy (ORPHA:33364, occasional)
- AARS1 (alanyl-tRNA synthetase 1): Trichothiodystrophy (ORPHA:33364, occasional)
- RAG2 (recombination activating 2): Omenn syndrome (OMIM:603554, 5/5)
- ERCC3 (ERCC excision repair 3, TFIIH core complex helicase subunit): Trichothiodystrophy (ORPHA:33364, occasional)

Phenotype: Congenital exfoliative erythroderma
Identifier: HP:0007381
Parent terms: is a Erythroderma
